Organism: Homo sapiens
Source: Gene Ontology annotations
Aspect: biological process
Evidence codes: IBA biological aspect of ancestor; IDA direct assay; IEA electronic annotation; IMP mutant phenotype; ISS sequence or structural similarity

Genes annotated directly (10):
- SLC27A4 (solute carrier family 27 member 4): involved in, IDA PMID:22022213; ISS (has input oleate; occurs in muscle cell); ISS (part of adipocyte; has input oleate); IBA; 2 more
- SLC27A6 (solute carrier family 27 member 6): involved in, IBA
- ACSL3 (acyl-CoA synthetase long chain family member 3): acts upstream of, IDA PMID:20219900
- SLC27A5 (solute carrier family 27 member 5): involved in, IBA
- CD36 (CD36 molecule (CD36 blood group)): involved in, IDA PMID:17416590; IDA PMID:22022213; IBA; IEA
- SPX (spexin hormone): involved in, ISS
- SLC27A2 (solute carrier family 27 member 2): acts upstream of, IDA PMID:22022213 | involved in, IBA
- RPS6KB1 (ribosomal protein S6 kinase B1): involved in, ISS; IEA
- SLC27A1 (solute carrier family 27 member 1): involved in, IMP PMID:28178239; ISS (part of adipocyte; has input oleate); IBA; IEA
- ACSL1 (acyl-CoA synthetase long chain family member 1): involved in, IDA PMID:22022213; ISS (part of adipocyte; has input oleate); IEA

Further genes annotated to more specific terms (1):
SLC2A1

GO term: long-chain fatty acid import into cell
The directed movement of a long-chain fatty acid from outside of a cell into a cell. This may occur via transport across the plasma membrane or via endocytosis. A long-chain fatty acid has an aliphatic tail containing 13 to 22 carbons.
Identifier: GO:0044539
Synonyms: long-chain fatty acid uptake
Parent terms: is a long-chain fatty acid transport; is a import into cell; is a lipid import into cell
Child terms with annotated genes: long-chain fatty acid import across plasma membrane (3)
